GO term: fasciculation of motor neuron axon
Species: Mus musculus
Database: Gene Ontology annotations
Description: The collection of motor neuron axons into a bundle of rods, known as a fascicle.
Identifier: GO:0097156
Parent terms: is a axonal fasciculation
Aspect: biological process
Evidence codes: IEA electronic annotation; IMP mutant phenotype

Genes annotated directly (2):
- Epha3 (Eph receptor A3): involved in, IMP PMID:18403711; IEA
- Epha4 (Eph receptor A4): involved in, IMP PMID:18403711; IEA
